# GATA6 21074721 ChIP-Seq CACO-2 Human

Organism: Homo sapiens
Source: Enrichr library ChEA 2022
Set type: target genes near binding peaks of a transcription factor in ChIP experiments
Resource: https://maayanlab.cloud/chea3/

Genes (1584):
PLA2G2A, EXTL1, RPS6KC1, RNF2, CNIH4, WDR64, F11R, SPRR2E, KIAA1614, GPHRA, C1QL3, CA14, NEGR1, ZNF691, POGK, LZIC, WARS2, ANO3, SVIL, PPP1R8, LCOR, KLHDC9, RBM17, YBX1, PRPF38B,
PALMD, CAP1, RD3, KNCN, ZCCHC17, IGSF3, HAPLN2, HCRTR1, ELOVL1, GSTM3, PIAS3, SFN, PHF13, TAS1R1, ZZZ3, OR10R2, CRYZ, GJD4, FADD, ATF6, SYF2, XKR8, MCL1, KANK4, SPTA1,
ATP6V1G3, RPA2, SUSD4, IPO13, TP73, CRCT1, KLHL20, CLCC1, HES5, DNASE2B, TNFRSF14, FLVCR1, CHRM3, ASTN1, DNAJC1, OPRD1, ANKRD30A, CCNJ, IFI16, AMPD2, EDARADD, IL2RA, ADORA1, IL19, NCDN,
KCNN3, RBM8A, CLCNKA, LIN28A, PHTF1, LCE6A, SFPQ, GPA33, RLF, GRID1, ZMYND11, AKIRIN1, TMEM26, FCRLA, YY1AP1, CR2, STX12, MPZL1, ALDH4A1, LMX1A, NFYC, HIVEP3, TNFRSF4, THNSL1, MIB2,
IVNS1ABP, ADAMTS4, TAS1R2, TARBP1, TUFT1, CELF3, SLC16A1, PGBD5, F5, RPAP2, LMNA, CYB5R5, CCNY, ECHDC2, GBP4, KCNAB2, LCE5A, HEYL, CYP2J2, SLC2A7, POGZ, ROR1, IGFN1, ATP1A4, TRIM67,
PFKFB3, SRM, FAM20B, S100A2, GRIK3, ALG6, ATF3, PARD3, PRTFDC1, RUMY4, DHRS3, CD101, FLG2, TIE1, SLC35F3, MRPL24, CSDE1, CTSS, GABPB2, IER5, SMG7, PLCH2, UBE2J2, LEFTY2, SYT11,
SRGAP2, NHSL3, ATP2B4, RPRD2, UBXN10, VPS13D, TFAM, TMEM201, DNAJC6, FAAH, KIFAP3, ATPAF1, PSEN2, CTTNBP2NL, EGLN1, FCGR1A, SMYD2, MORN1, EFNA3, GSTM2, IFT25, ZNF436, KLHL21, MSTO1, OR10Z1,
ECE1, BMPR1A, GNPAT, TMCO1, F13B, DDOST, NEXN, HSPG2, RHD, PSRC1, ALG14, USP33, MNDA, RGSL1, CTSK, BEND5, PDZK1IP1, NRBF2, MARCKSL1, IDE, MTR, GABRD, AMY2A, UBE2Q1, TRIM33,
RRP15, SIKE1, HSD11B1, RPF1, EPS8L3, GJA4, PKN2, FCER1A, GUCA2A, EPHX1, SLC6A17, RNF115, CYP4A11, RYR2, AKR7A2, RRAGC, DPH2, ADORA3, EPB41, DNAJC8, PRG4, INTS3, GPR157, CAMK1D, MGST3,
BICC1, ETV3L, FAM167B, PSMB2, FBXO2, CDKN2C, OR6K6, ZNF326, AKNAD1, KTI12, SAMD11, SFT2D2, POU2F1, C4BPB, WLS, NID1, RNASEL, IKBKE, TMEM82, SELL, GPX7, LARP4B, CR1L, GPR37L1, JAK1,
FOXD3, CR1, PHC2, AK2, CFHR1, DMAP1, ANGPTL7, RGS13, TTC39A, KCNH1, GMEB1, GPAM, PARP1, ASAH2B, ESRRG, CACNA1E, SH2D1B, SNRPE, UCMA, GBP6, PLA2G2F, FHAD1, DCLRE1B, ASAP3, ATP1A2,
CD1D, GJB4, DNAJC11, COL8A2, PIGV, SDHC, ABI1, SH2D5, DR1, CCDC27, GREM2, PM20D1, RBM15, LRIG2, PRDM16, AMIGO1, LCE3A, RGS21, ATG4C, CASP9, PTPRC, APH1A, PIK3AP1, EVI5, BEST4,
MOV10, PLEKHM2, ENAH, NIPAL3, PLA2G2E, ZBTB37, MRPS14, PLXDC2, DKK1, ZDHHC18, PRAMEF20, EFCAB7, RUNX3, SYNC, LAMC1, COG2, HHIPL2, GORAB, SSU72, ALDH9A1, TNFRSF8, DNAH14, TSHB, PBX1, KIF26B,
RCC2, MAD2L2, RBBP5, MAN1C1, S100A6, E2F2, CNN3, SLC5A9, EXTL2, PADI2, HHAT, PRKACB, USP48, PTCHD3, DDI2, ACBD5, TNR, SLAMF7, HSD17B7, LMO4, PRKAA2, PRAMEF6, CLCA2, PRAMEF12, FAR1,
PEF1, MTMR11, FAM25C, UROD, ZP4, CEP350, PRKCZ, RABGAP1L, CELA2B, SLC18A3, TXLNA, CALML3, LEPROT, IL10, CD164L2, MARK1, RPS8, LCE1F, FRMD4A, SYPL2, PPIH, FAM131C, NBL1, MYOC, MACF1,
IL24, FBXO42, CCDC28B, ERI3, LRRC39, AIM2, RASAL2, LYVE1, ITLN2, ADAR, FCGR2A, TEDDM1, PRCC, DISC1, TARDBP, LRRC8B, FNBP1L, PRAMEF5, VHLL, EPHA8, GPN2, MASTL, MPP7, KCNT2, IQGAP3,
LYPLAL1, BTBD19, TOE1, NPL, NTRK1, FNDC5, AMY1A, PIGM, PPIAL4D, CD55, H6PD, SOAT1, CFHR3, CD5L, MTOR, CDCA8, PEAR1, KCNK2, CDK11A, MCOLN3, KMO, GDAP2, FMO3, PRAMEF19, UCK2,
NR5A2, CA6, HSPB7, SCNM1, TINAGL1, PADI1, TTC22, SUFU, RGS8, SAMD13, CYP4B1, KCNA10, PADI4, SV2A, OR4F5, EXOC8, RGS2, ACBD3, CLSPN, KLHDC7A, DIP2C, ARHGEF11, CHIA, FAF1, ZSCAN20,
GBP1, NBPF15, LCE2C, BSND, RCOR3, RNF19B, EXOSC10, WNT4, LCK, ZBTB8B, ARHGEF16, CDC123, SDHB, RUMY2, KIF21B, CCNL2, MAPKAPK2, MTMR2, LCE4A, RASSF5, FCRL4, PLA2G2D, VTCN1, SLC30A7, PRAMEF15,
CYP4X1, PLA2G5, TRIM11, LGR6, NRG3, RPE65, NBPF3, ZBTB41, CRB1, NEK2, TMOD4, CUBN, PPP2R5A, HES4, ASPM, PHYHIPL, ZRANB2, ACAP3, ANKRD35, SCAMP3, NPPA, UQCRH, SLC25A24, CELA3B, LHX9,
DHCR24, MYCBP, CLCA4, TTLL7, LRRC40, CD84, DENND2D, TMEM61, TIPRL, CEP170, LRRC42, SSX2IP, TMEM59, VANGL1, DVL1, PROK1, ST8SIA6, RPL5, CHORDC1, SRRM1, RAP1A, MUL1, PYHIN1, CFHR5, CTH,
RSBN1, FGGY, CTNNBIP1, USH2A, SPAG17, NSUN4, UBR4, ST7L, PROX1, ECHDC3, SLC1A7, CEPT1, RGS18, ARV1, LCE3E, FCRL1, KCNJ10, CTSE, VAMP3, UBE2D1, S100A7A, FCGR3A, GCLM, GNG12, TMEM39B,
BTRC, NHLH2, SEC22B, ENO1, FNDC7, STMN1, SYT6, UBIAD1, HNRNPR, CC2D1B, SPOCD1, FOXE3, FGR, FOXD2, EIF4G3, PPFIA4, BLZF1, PFKP, OR6P1, MTF1, TM2D1, ID3, TNNI3K, WDR26, DENND4B,
EDN2, NPPB, LRRIQ3, CCDC17, LYST, ZBTB40, PMVK, TBCE, GTF2B, CLCA1, PIP4K2A, S100A10, RNF11, CMPK1, NENF, ISG20L2, SGIP1, OBSCN, PHACTR4, CHRNB2, TACSTD2, TMEM200B, TBX15, TMEM81, DAP3,
MED8, FBXO44, OTUD1, PPIE, GPR88, IVL, SEMA6C, TBX19, TMEM125, PLXNA2, DPH5, VAMP4, PTGER3, WASF2, KDM1A, KCTD3, TRNAU1AP, UAP1, RC3H1, SLC44A3, SNRNP40, AKR1E2, DCAF8, DUSP23, JMJD4,
PIK3CD, CCDC18, TMEM72, TDRD5, LIN9, TSSK3, VIM, C1QC, GALE, FMN2, RPTN, RNF207, TTF2, SUPV3L1, MAGI3, GSTM4, AMY1C, DCST1, DSTYK, SPRR2A, ANGPTL3, PKP1, RPS6KA1, SMAP2, TCEA3,
MBL2, INTS7, SLC22A15, HP1BP3, MMP23B, TMEM53, PGM1, ARHGAP29, FUBP1, ATAD3B, PARS2, GAD2, FMO4, BMP8B, PTBP2, FAM177B, PKLR, FAM107B, AGT, MASP2, HEATR1, SNIP1, WNT2B, SCYL3, TNFSF4,
NIT1, RXRG, FANCF, EYA3, OMA1, SLC2A5, SETDB1, ZNF684, PAFAH2, ECM1, KCNC4, SH3BGRL3, NR0B2, ZYG11A, RHOU, CAPN9, DIRAS3, LAPTM5, LGTN, GIPC2, JMJD1C, APCS, RCC1, TGFBR3, SF3A3,
WDR3, ARHGAP21, ZNF593, SNX27, RPS27, RPL22, HLX, PUM1, SLC45A3, TRIM44, CHML, NHLH1, SELP, MED18, LPGAT1, SOX6, PLK3, TAL1, SNAPIN, CACHD1, TTLL10, ADCY10, BCL10, PPP1R12B, PUSL1,
RUMY1, GPR3, SAMD8, CNKSR1, DRC8, FAM78B, GFI1, COL9A2, SPATA21, BCAS2, SLC25A44, WDR47, GPATCH2, NMNAT2, PAQR7, SNX7, GNB1, BEND7, MEAF6, HYI, ATAD1, ALPL, NTNG1, MRPS15, THAP3,
CSF3R, RIMS3, RCSD1, NECAP2, DHDDS, WNT9A, NEK7, VWA5B1, CFHR4, MEGF6, AQP10, PIK3C2B, ASB17, ATAD3C, GJA8, ZBTB7B, TAF13, GUCA2B, GPATCH3, USP6NL, LCE3D, ZNHIT6, CAPN8, GALNT2, FH,
NGF, TMEM51, DCAF6, ANKRD45, SORT1, SPRR2F, NUAK2, PDIK1L, NFASC, AURKAIP1, CREM, EPHA10, ENSA, MRPL20, MIXL1, HECTD3, DNAJB4, COL16A1, CCDC7, CD48, PLA2G4A, CD58, ZNF683, AKR1A1, ESPN,
ARTN, CATSPER4, SLC29A3, JUN, TRIM46, TP53BP2, PIGC, TXNDC12, NSL1, BRDT, COL24A1, RGS7, POLR3C, OR10K2, USP1, OLFML2B, CYP4A22, POMGNT1, RGS1, PLEKHB1, LCE3C, FHL3, CPT2, UNC5B, MPZ,
MUTYH, CD52, TSEN15, ADAM30, CDC14A, SLC25A33, GLUL, TDRD10, FAM171A1, GPR52, LIX1L, CHI3L1, THRAP3, ARHGEF19, CGN, KCND3, SLC35D1, PRAMEF14, SPRR4, S100A3, IL22RA1, SESN2, ABCA4, PER3, CAMK2N1,
TMEM69, DNAJC16, ADAM15, GPR161, DCST2, DAB1, TXNIP, MEIG1, SMG5, SLC39A12, LAX1, MAP1LC3C, RFX5, FCN3, PRPF3, PGD, OSBPL9, MIA3, TRIM45, LRRC52, RABGGTB, CENPL, RBP7, DISP1, GBP3,
UBL4B, CCDC3, DDR2, PINK1, ALX3, CDC7, HSD3B2, LAMC2, CDA, HSD3B1, MGMT, TRAPPC3, TRAF5, ZNF687, FABP3, CELSR2, MYOM3, OVGP1, ANP32E, CDCP2, HAX1, CALML6, S1PR1, SEPHS1, SIPA1L2,
LRRTM3, GBP5, LMOD1, FCGR2C, PPP1R15B, IL6R, FAM163A, GNL2, PTCH2, FLG, ST3GAL3, SMYD3, AKR7A3, MEF2D, WNT3A, MAPK8, DMRTA2, PPIAL4C, KLF6, RAB42, RSU1, LYZL1, ATOH7, DNALI1, C8B,
PI4KB, IFI44L, SLAMF1, ZMYM4, PLA2G2C, TMCO4, UHMK1, OTUD3, CDK18, CHD5, ARHGEF10L, ADARB2, TMEM54, KDM5B, MAP3K8, CD2, ZFYVE9, OR6Y1, NKAIN1, KPNA6, KCNQ4, SH3GLB1, PSMA5, PANK4, RWDD3,
ARL5B, MKX, COL11A1, KDM2A, PNRC2, ITLN1, DTL, OR6K3, HORMAD1, ZNF33A, IFI6, TEKT2, FMOD, FAM43B, SPRR3, MYBPHL, DNTTIP2, PPIAL4G, PRRX1, GPHRB, ZBTB48, DNM3, OR6N2, TCHH, LRRN2,
CTNNA3, SMPDL3B, MSH4, CSMD2, S100A16, CITED4, INSRR, PTPRU, ZBED6, AKR1C2, HMGB4, CELF2, KIF5B, VASH2, NASP, RNF187, WAC, PAPSS2, STIL, CD160, CREG1, EBNA1BP2, VCAM1, MKNK1, HES3,
LHX8, KDM4A, BARHL2, ANGPTL1, ZC3H12A, CLIC4, EFHD2, CELA3A, FRRS1, TNFRSF18, CD1E, CAMTA1, PRKAB2, IL23R, LAMB3, LRRC7, RERE, NBPF4, SCNN1D, GNG5, PIGK, KIAA0319L, AKR1C3, PRSS38, FBXO6,
TRIT1, ACTA1, HIPK1, TRNP1, ZNF248, RAB25, PRKCQ, KCNA3, PSMB4, TAF3, OR10J1, DLGAP3, TNFRSF25, CHIT1, ACADM, AGRN, HTR6, RAB3GAP2, AGL, MYO3A, S100PBP, CD34, AGMAT, SLC16A4, ODF2L,
URB2, CAPZA1, CCT3, ZBTB8A, EPHX4, PTAFR, RAP1GAP, FMO1, PEX11B, ARF1, B3GALT6, TARS2, LDLRAP1, PEA15, ZNF695, TRIM63, NME7, SLC9A1, TFAP2E, CTBS, MEX3A, PADI3, CASQ1, ZWINT, TRIM62,
DEGS1, PCGF5, CROCC, CNTN2, TMEM222, LY9, CDC20, CYP4Z1, ICMT, BCAN, LBR, LHX4, LSM10, CD244, HCN3, CORT, CFAP144, EDEM3, TOR1AIP1, FBLIM1, VPS45, SYT14, REEP3, AKR7L, BSDC1,
TPR, SELE, SPEN, CRNN, PCSK9, PIK3R3, SLC2A1, HPDL, TNFRSF9, GJB5, PLEKHN1, ZYG11B, DFFA, ACOT7, IL15RA, HFM1, NFIA, ZSWIM5, PRAMEF1, CD1C, PDPN, AJAP1, UBQLN4, PTPN22, ASB13,
MR1, NT5C1A, SLC27A3, HERC4, CD1A, PBXIP1, CADM3, SEC16B, POU3F1, MTHFR, RGS4, UTS2, GBP7, AIFM2, EIF2B3, MCOLN2, HMCN1, GLIS1, PABPC4, FOXJ3, PRDX6, RIT1, SRP9, HNRNPH3, ITGB3BP,
EPS15, SPATA6, YTHDF2, PGLYRP3, CSF1, SYDE2, TAF12, OLFM3, MTPAP, CD247, ERRFI1, SHE, ATP13A2, CACNB2, CDK11B, NOS1AP, MAEL, IL12RB2, PEX10, TESK2, NBPF6, DYDC2, TTC4, IFFO2, GADD45A,
PTGFR, SLC35A3, UQCRHL, AVPR1B, CLCNKB, ILDR2, MFAP2, ARID5B, NES, GATAD2B, PTPRF, ATP1B1, SMCP, NUDT17, ELF3, KPRP, CASQ2, HTR1D, BGLAP, DIO1, ETV3, NOL9, AGBL4, AK5, CRP,
PADI6, RIMKLA, PAX7, PRKG1, SPRR2D, ZNF362, PHGDH, OTUD7B, RNF220, C8A, CENPF, INPP5B, PMF1, DMBX1, MRPL37, OR10T2, TMEM52, XCL1, CNIH3, ZNF644, PODN, ACP6, ZNF697, DDX20, NMNAT1,
RASGEF1A, RHBG, XPR1, UBXN11, NVL, DENND2C, ARHGEF2, GDI2, ADAMTSL4, WDFY4, ARID1A, ISG15, ZNF648, BTF3L4, PLEKHG5, NAV1, TNFRSF1B, AADACL4, NUF2, FAM151A, ATP8B2, FCRL2, IPO9, RALGPS2, MIIP,
PEX14, GNG4, OLFML3, PPIAL4E, SLC44A5, FAM76A, DUSP10, MRPS21, NADK, AMPD1, ACBD6, BATF3, LRRC41, NOTCH2, PRPF18, TOR1AIP2, PPCS, MMEL1, STXBP3, SPSB1, KLF17, ZMYM6, SLAMF6, CCDC24, AADACL3,
APBB1IP, LUZP1, SSR2, CACYBP, LYPLA2, FRMPD2, CHI3L2, RNF186, TRAF3IP3, SLC30A2, S100A7, OPN4, PLOD1, DHX9, B4GALT2, EIF3I, TLR5, NCF2, NPR1, MAN1A2, KIN, RNF141, KCNA2, SLAMF9, SLC30A10,
HES2, TTC13, CDC42, VANGL2, CAMK1G, RAB4A, IFI44, DPYD, F3, THEM5, ANGEL2, MATN1, POLR3GL, CD46, AGAP6, SCP2, LPAR3, SKI, GPR137B, TUBB8, PDC, OPTC, CD1B, AGTRAP, CTRC,
DBT, TATDN3, NPS, B3GALT2, GRHL3, FCRL3, DDAH1, VPS72, ZNF281, GPBP1L1, NUDC, TMEM50A, PIP5K1A, RER1, MRTO4, SDF4, GLMN, TMEM167B, HAO2, SERINC2, ARNT, BCAR3, KCNK1, YIPF1, LRRC47,
NUCKS1, SSBP3, MAP7D1, SOX13, CDNF, TCHHL1, SERPINC1, HOOK1, CNTF, XCL2, KIAA2013, IGSF21, LELP1, SCMH1, SLC45A1, S100A11, DDX59, HRNR, MAST2, FMO2, SH3PXD2A, PRDX1, PRAMEF17, VAV3, MECR,
EEIG2, ZMYND12, TNNT2, MAP3K6, PRMT6, SASS6, TMCC2, NOC2L, NEBL, GSTM5, ATP1A1, RBM20, AHCTF1, KIAA0040, HMGCS2, DFFB, SDCCAG8, GNAI3, BPNT1, TSLIG1, NCSTN, DEPDC1, LRRC8D, SYCP1, PAPPA2,
KIF2C, UBE2T, HPCAL4, PRELP, CNR2, AHCYL1, ARID4B, GBP2, LDLRAD2, STK40, NUP210L, FASLG, ABCD3, ACOT11, MFSD2A, TOR3A, NBPF10, METTL13, SLC25A34, COPA, IPMK, LGALS8, MYSM1, TGFB2, KIF17,
MLLT10, LEMD1, MSRB2, LRP8, SLC6A9, LRRC20, SLC26A9, TAF5L, PDZK1, KIF14, CACNA1S, NUP133, BTBD8, ELK4, MAGOH, INSL5, ZNF678, LCE2D, DENND1B, TMCO2, TSPAN1, PPIAL4A, MANEAL, ST6GALNAC3, PRPF38A,
CLDN19, NDUFS5, ABL2, SLFNL1, HDAC1, ACTA2, GJB3, BMP8A, OSCP1, FCRL5, OR10J5, MPL, ACTRT2, OR4F3, RGR, RCAN3, PARK7, ANKRD13C, DRAM2, RHCE, ST6GALNAC5, CFH, PRDM2, CAPZB, PTGS2,
SDC3, EPHB2, NBPF1, ARMC3, UBE2U, USP24, RBBP4, ITPKB, DPT, GOLPH3L, PTF1A, LDLRAD1, TADA1, SYT2, GNAT2, SPRR2G, GLUD1, OAZ3, GPR153, TPM3, TNFSF18, EPHA2, ATAD3A, DMRTB1, RAVER2,
ZMPSTE24, THEM4, CLCN6, TNN, GJA9, RPL11, MIER1, NRAS, PDE4B, AIDA, ZBTB17, WDTC1, CD53, NBPF14, RAB3B, KIAA1217, LRRC8C, KHDRBS1, ACTL8, SERBP1, PLEKHO1, FBXO28, PPT1, HS2ST1, SYTL1,
TYW3, ZMYM1, QSOX1, L1TD1, OXCT2, MTF2, PSMD4, RAD54L, NPHP4, KIF1B, SEMA4A, CCDC30, UBE4B, RHOC, SERTAD4, C4BPA, HPCA, KLHDC8A, B3GALNT2, CDC42BPA, PDE4DIP, HMGN2, AKT3, CLSTN1, YRDC,
APOBEC4, TSPAN2, RSPO1, PTGFRN, STX6, AMY1B, PTER, PTP4A2, AHDC1, GON4L, TPRG1L, SLC19A2, RHBDL2, RXFP4, RBMXL1, C1QA, BCL2L15, SEC61A2, WDR37, ELAVL4, KLHL27, RGS5, TMED5, CASZ1, PTPN14,
DOCK7, CELA2A, C1QB, PITRM1, MFN2, SLC30A1, ASH1L, MMACHC, OLAH

Study: PMID:21074721
